Organism: Homo sapiens
Source: miEAA, miRTarBase mature

microRNAs (23):
hsa-miR-6780a-5p, hsa-miR-3689c, hsa-miR-3689b-3p, hsa-miR-335-5p, hsa-miR-424-5p, hsa-miR-4728-5p, hsa-miR-30b-3p, hsa-miR-149-3p, hsa-miR-1273h-5p, hsa-miR-6883-5p, hsa-miR-7106-5p, hsa-miR-3689a-3p, hsa-miR-199a-5p, hsa-miR-6871-5p, hsa-miR-208b-5p, hsa-miR-6785-5p, hsa-miR-191-5p, hsa-miR-503-5p, hsa-miR-6779-5p, hsa-miR-7153-3p, hsa-miR-6799-5p, hsa-miR-552-5p, hsa-miR-208a-5p

microRNA set: ATF6
